Organism: Homo sapiens
Source: Rat Genome Database disease ontology annotations
Further genes annotated only to more specific terms: 6053
Evidence codes: EXP inferred from experiment

Genes annotated directly (1):
- TRPV1 (transient receptor potential cation channel subfamily V member 1): EXP from CTD PMID:19566590

Disease: esophageal disease
A gastrointestinal system disease that is located in the esophagus.
Identifier: DOID:6050
Synonyms: esophageal diseases
Parent terms: is a gastrointestinal system disease
Child terms with annotated genes: esophageal atresia (58); esophageal varix (4); esophagitis (46); Esophageal Neoplasms (5805); Deglutition Disorders (326); Esophageal Stenosis (5); Esophageal Fistula (47); dyskinesia of esophagus (192); Barrett's esophagus (47)
